Organism: Rattus norvegicus
Source: Rat Genome Database disease ontology annotations
Evidence codes: ISO sequence orthology

Genes annotated directly (2):
- Setx (senataxin): ISO from CTD; ISO from OMIM; ISO from ClinVar PMID:14770181
- Trpv4 (transient receptor potential cation channel, subfamily V, member 4): ISO from ClinVar PMID:25326637

Disease: spinocerebellar ataxia with axonal neuropathy 2
An autosomal recessive cerebellar ataxia that is characterized by the onset of ataxia between age three and thirty including axonal sensorimotor neuropathy, cerebellar atrophy and elevated alpha-fetoprotein that has material basis in homozygous or compound heterozygous mutation in the SETX gene on chromosome 9q34.13. Oculomotor apraxia is common, but not universal.
Identifier: DOID:0050755
Synonyms: AOA2; ataxia-ocular apraxia 2; ataxia-oculomotor apraxia 2; ataxia with oculomotor apraxia; ataxia with oculomotor apraxia type 2; autosomal recessive spinocerebellar ataxia 1
Parent terms: is a apraxia; is a Autosomal Recessive Spinocerebellar Ataxia with Axonal Neuropathy
